Senile Paranoid Dementia
Homo sapiens, Harmonizome dataset DisGeNET Gene-Disease Associations

Link: https://www.disgenet.org/browser/0/1/0/C0338630
Set type: disease
Association: gene-disease associations curated from genetic association studies
Measurement: genetic association by data aggregation from genome-wide association and other genetic association studies

Genes (8):
TREM2 CP DNMT1 SLC6A3 APP MAPT GRN SLC9A8
